left ventricular noncompaction
Mus musculus, Alliance of Genome Resources disease annotations

An intrinsic cardiomyopathy characterized by distinctive (spongy) morphological appearance of the LV myocardium.

Identifier: DOID:0060480
Synonyms: left ventricular hypertrabeculation; LVNC; ncCM; non-compaction cardiomyopathy
Parent terms: is a intrinsic cardiomyopathy; is a Isolated Noncompaction of the Ventricular Myocardium
Child terms with annotated genes: dilated cardiomyopathy 1S (10); Dilated Cardiomyopathy with Left Ventricular Noncompaction (2)
Evidence codes: IEA electronic annotation; TAS traceable author statement

Associated genes (7):
- mt-Atp6 (ATP synthase 6, mitochondrial): implicated via orthology, IEA based on ATP6 (Sce)
- Mib1 (MIB E3 ubiquitin protein ligase 1): implicated via orthology, IEA based on MIB1 (Hsa)
- Chd4 (chromodomain helicase DNA binding protein 4): implicated, TAS (Chd4<em1Flc>) PMID:37254794
- Dtna (dystrobrevin alpha): implicated via orthology, IEA based on DTNA (Hsa)
- Slc39a8 (solute carrier family 39 (metal ion transporter), member 8): implicated, TAS (Slc39a8<tm1.2Mrl>) PMID:29337306
- Prdm16 (PR domain containing 16): implicated, TAS (Prdm16<tm1.1Brsp>) PMID:34915728
- Ywhae (tyrosine 3-monooxygenase/tryptophan 5-monooxygenase activation protein, epsilon polypeptide): implicated, TAS (Ywhae<tm1Awb>) PMID:23071090

Further genes annotated to more specific terms (11):
- Mybpc3 (myosin binding protein C, cardiac)
- Myh1 (myosin, heavy polypeptide 1, skeletal muscle, adult)
- Myh13 (myosin, heavy polypeptide 13, skeletal muscle)
- Myh15 (myosin, heavy chain 15)
- Myh2 (myosin, heavy polypeptide 2, skeletal muscle, adult)
- Myh3 (myosin, heavy polypeptide 3, skeletal muscle, embryonic)
- Myh4 (myosin, heavy polypeptide 4, skeletal muscle)
- Myh6 (myosin, heavy polypeptide 6, cardiac muscle, alpha)
- Myh7 (myosin, heavy polypeptide 7, cardiac muscle, beta)
- Myh7b (myosin, heavy chain 7B, cardiac muscle, beta)
- Myh8 (myosin, heavy polypeptide 8, skeletal muscle, perinatal)
